wdr3
Homo sapiens, Harmonizome dataset GeneRIF Biological Term Annotations

WD repeat domain 3. This gene encodes a nuclear protein containing 10 WD repeats. WD repeats are approximately 30- to 40-amino acid domains containing several conserved residues, which usually include a trp-asp at the C-terminal end. Proteins belonging to the WD repeat family are involved in a variety of cellular processes, including cell cycle progression, signal transduction, apoptosis, and gene regulation. [provided by RefSeq, Jul 2008] (NCBI Entrez Gene Database, 10885)

Set type: biological term
Association: gene-biological term associations from literature-supported statements describing functions of genes
Measurement: association by literature curation

Genes (2):
- WDR3 (WD repeat domain 3)
- TP53 (tumor protein p53)
